# Hamartoma of tongue

Organism: Homo sapiens
Source: Human Phenotype Ontology gene annotations

A benign (noncancerous) tumorlike malformation made up of an abnormal mixture of cells and tissues that originates in the tongue.

Genes with this phenotype in their diseases (24):
- C2CD3 (C2 domain containing 3 centriole elongation regulator): Orofaciodigital syndrome type 14 (ORPHA:434179, frequent); orofaciodigital syndrome type 14 (OMIM:615948, 1/2)
- CEP120 (centrosomal protein 120): short-rib thoracic dysplasia 13 with or without polydactyly (OMIM:616300, 1/2)
- CPLANE1 (ciliogenesis and planar polarity effector complex subunit 1): orofaciodigital syndrome type 6 (OMIM:277170, 3/10); Orofaciodigital syndrome type 6 (ORPHA:2754, frequent)
- DDX59 (DEAD-box helicase 59): orofaciodigital syndrome V (OMIM:174300, 3/3)
- DYNC2H1 (dynein cytoplasmic 2 heavy chain 1): asphyxiating thoracic dystrophy 3 (OMIM:613091, occasional)
- EDN1 (endothelin 1): Auriculocondylar syndrome (ORPHA:137888, occasional)
- FAM149B1 (family with sequence similarity 149 member B1): Orofaciodigital syndrome type 6 (ORPHA:2754, frequent)
- GNAI3 (G protein subunit alpha i3): Auriculocondylar syndrome (ORPHA:137888, occasional)
- INTU (inturned planar cell polarity protein): short-rib thoracic dysplasia 20 with polydactyly (OMIM:617925, 2/2)
- KIAA0586 (KIAA0586): short-rib thoracic dysplasia 14 with polydactyly (OMIM:616546, 1/8)
- KIAA0753 (KIAA0753): Orofaciodigital syndrome type 6 (ORPHA:2754, frequent)
- KIF7 (kinesin family member 7): Orofaciodigital syndrome type 6 (ORPHA:2754, frequent)
- MAN2C1 (mannosidase alpha class 2C member 1): congenital disorder of deglycosylation 2 (OMIM:619775, 2/6)
- NEK1 (NIMA related kinase 1): short-rib thoracic dysplasia 6 with or without polydactyly (OMIM:263520); Orofaciodigital syndrome type 2 (ORPHA:2751, frequent)
- OFD1 (OFD1 centriole and centriolar satellite protein): orofaciodigital syndrome I (OMIM:311200, 2/7); Orofaciodigital syndrome type 1 (ORPHA:2750, frequent); Orofaciodigital syndrome type 6 (ORPHA:2754, frequent)
- PDE6D (phosphodiesterase 6D): Orofaciodigital syndrome type 6 (ORPHA:2754, frequent)
- PLCB4 (phospholipase C beta 4): Auriculocondylar syndrome (ORPHA:137888, occasional)
- TCTN3 (tectonic family member 3): orofaciodigital syndrome IV (OMIM:258860); Orofaciodigital syndrome type 6 (ORPHA:2754, frequent)
- TMEM107 (transmembrane protein 107): orofaciodigital syndrome 16 (OMIM:617563)
- TMEM216 (transmembrane protein 216): Orofaciodigital syndrome type 6 (ORPHA:2754, frequent)
- TMEM231 (transmembrane protein 231): Orofaciodigital syndrome type 6 (ORPHA:2754, frequent)
- TOPORS (TOP1 binding arginine/serine rich protein, E3 ubiquitin ligase): Orofaciodigital syndrome type 6 (ORPHA:2754, frequent)
- WDPCP (WD repeat containing planar cell polarity effector): heart defect - tongue hamartoma - polysyndactyly syndrome (OMIM:217085, 1/1); Heart defect-tongue hamartoma-polysyndactyly syndrome (ORPHA:1338, very frequent)
- ZRSR2 (zinc finger CCCH-type, RNA binding motif and serine/arginine rich 2): orofaciodigital syndrome 21 (OMIM:301132, 2/8)

Identifier: HP:0011802
Synonyms: Lingual hamartoma
Parent terms: is a Neoplasm of the tongue
